# Kinome_41

Organism: Homo sapiens
Source: DSigDB
Evidence: kinase inhibitor profiling, Roche panel

Targets (7):
- CDK7 (cyclin dependent kinase 7): Ki 6.30957 nM
- CDK2 (cyclin dependent kinase 2): Ki 12.5893 nM
- CDC7 (cell division cycle 7): Ki 10.0 nM
- DYRK1A (dual specificity tyrosine phosphorylation regulated kinase 1A): Ki 7.94328 nM
- CLK4 (CDC like kinase 4): Ki 6.30957 nM
- ROCK1 (Rho associated coiled-coil containing protein kinase 1): Ki 5.01187 nM
- IRAK4 (interleukin 1 receptor associated kinase 4): Ki 5.01187 nM
